Nervous System Malformations (part 2 of 2)
Homo sapiens, Harmonizome dataset CTD Gene-Disease Associations

Link: http://ctdbase.org/detail.go?type=disease&acc=MESH:D009421
Set type: disease
Association: gene-disease associations by manual literature curation
Measurement: association by literature curation

Genes, continued:
SEMA4D, PIP5K1B, HSD11B2, ADIPOR2, UBD, GPD1, SHC1, BIK, SPC25, ANXA2, BBC3, APEX1, ID3, ANPEP, UPP1, ATP2B1, PCSK2, GHRH, CD37, PGLYRP1, LYAR, ABI1, KLK6, CHSY1, SERPINA5,
MANEA, CYBB, NAA15, PATJ, CA8, TNFSF14, P2RY6, SNRPA, WIPF1, COL13A1, FMOD, ITGAV, KLHDC4, POLR3A, CDO1, MED31, PDE5A, DUT, MYH6, CDH26, SLC38A11, SPRR2B, GXYLT2, HEXD, RCSD1,
TERT, DNAJC3, SLC1A5, HCRT, NPPB, MED13L, GIPC1, KDM1A, HOXA5, GRIA4, TOB2, KMO, JCHAIN, RASSF2, EIF4G3, SGK3, DEDD, CDS1, SRPK1, DLST, SNRPD1, ANAPC1, ATP2A3, NME3, KCNAB1,
TSPAN4, PRDX1, MAP2K2, SYP, POU5F1, CYP4B1, PTX3, AKAP12, HELLS, ASNS, ID1, ACSL1, NES, CD40LG, CLDN4, PROM1, ACSL3, TMEM163, ACSS1, ITGB7, HLTF, NDUFA13, REV1, CD3G, RUVBL1,
CNN2, NEAT1, SIX1, FOXD1, TNFRSF14, SMC3, PCCB, IFI35, CNBP, PDGFRL, AP1S2, CAPZB, PDE10A, MMP15, MYO1D, SEMA6A, MLLT3, RPS11, RPS16, TOX3, SPRY1, GSTA1, LHCGR, LCAT, RAD51AP1,
SPTBN1, LBP, ANXA8L1, S100A7, CCNB2, AGER, ANXA1, KPNA2, ALDH6A1, UBOX5, PRC1, TCF7, SIX2, STARD3, SFPQ, ALX1, UPK1A, RSPO2, MLANA, RASA3, UBTF, SYNPO, WNT7A, ZFPM1, DNAJC17,
KRT4, TIMP4, CELSR2, AGPAT2, PAIP1, STK32A, RETREG1, JDP2, PLXNB2, EHD4, SEMA3B, ASRGL1, ST8SIA4, CCDC80, UGT1A9, FRMD6, PTPRR, CLIP4, CTSK, MAD2L1, SFN, MYCN, GATM, RXRB, BMP7,
FKBP4, RGS4, F10, CCNF, SESN1, CD74, SLC12A2, RGN, GLRX, FOXJ1, FCGR2B, GRB7, LPCAT3, ADCY9, MEIS2, PKIA, POLR3K, UBE3A, ROR1, PMS2, EIF4EBP2, MAP3K4, PALS2, MYO10, ESPN,
MEF2D, PGAM2, UQCRFS1, RBM12, FOXC1, FGR, KHK, CHEK2, IL1RN, HAO1, BAK1, P2RX2, DNAJC10, PTGDS, PIK3C2A, DCTPP1, SDC4, TDRD7, SELPLG, AGL, MAGI1, UOX, PSMD11, AMH, LRP4,
RAP1GAP, RGS19, CHRNB1, GFPT1, KCNB1, PDLIM3, FILIP1L, NFE2L3, DAD1, CD70, CDV3, ZNF703, FLT3LG, SOCS3, SGIP1, ABRA, DRP2, OSBPL9, STIP1, DES, C1orf21, ABCC6, GZMM, TRIM3, USP20,
EIF1B, SH3BP5L, PPIL6, PRL, GPM6A, SYT1, BAIAP2L1, TFAM, ANK1, SYNGR1, DIO1, MSI2, SFTPD, MCCC2, FUCA1, ELF1, TIPARP, LRBA, APOBEC3B, NTS, PIMREG, DDX6, SFXN2, CARD10, IFRD2,
SULT1E1, NGFR, CD83, ADAM19, MAP3K12, NDUFA3, H2BC4, NFKBIB, DLX5, KIF4A, CDC14B, NPL, PRPS1, RASSF4, PPP1R2, PTGER4, PPP1R1A, HGD, PCLAF, COLEC12, GAS2, LAMA4, HSPA6, ARL4C, PLAUR,
VAMP7, APEH, SEMA6B, CRABP1, KLHL18, SLC25A30, CRHR2, EPYC, TTYH1, GTPBP2, RAB20, UCK2, SMPDL3A, CYB5D1, EPHA1, COPS6, CYS1, DNAJC12, HSD17B14, EEF1AKMT2, SLC22A7, ABCA5, RNF32, KCNJ6, PSD3,
LYPD6B, PRICKLE1, TMEM120B, VBP1, YPEL5, PTHLH, SDK1, ATF6, MRPL52, ISM1, ERBB3, ASPHD1, HAL, TAF1A, ALDOC, ATP7B, IL11, GPNMB, GAS6, BRIP1, SLK, GNB2, ZAP70, LHFPL6, CUL3,
PNN, RUNX1T1, GALM, ATP5MC3, HIBADH, MACF1, PAX8, DDR2, ATXN1, CAMP, MYBL1, TARS1, MBNL1, CLTB, RAB4A, ST3GAL6, FRY, PNPLA8, TGFBI, PPARA, UGT1A6, AGT, IL1R2, GSTT2, CAV1,
SLC6A12, CSTF3, S100A1, KITLG, ATP6V1B2, SHANK2, VSNL1, HNRNPAB, COX6C, SLC47A1, EDN2, CD82, PSMA7, TMEM158, FXYD3, MYL1, MEX3B, GABARAPL1, CYP39A1, RAB3D, S100Z, PTH, TSPOAP1, SPAG16, NACC1,
CASQ1, GLRB, SLC4A3, KCNF1, SCYL1, COMMD8, SPRR2F, CRYBA4, RTEL1, THOC6, MYO18A, SAMD5, ALPK3, SVIP, SLITRK6, TMEM74, ADAMTS3, NCOA2, PKLR, FGFR3, SLC30A1, NUSAP1, KLF10, CALB2, ABLIM1,
EEF1D, DHX9, PTPN3, FOXP3, LBH, CHGA, ATXN3, MBD1, ARHGAP18, SLC12A4, PPP1R3B, ESM1, DLK1, CAMK2A, ECH1, HTR2C, MMP12, GNRH1, PMP22, MT-CO1, PDK1, SCNN1A, CHRNA2, CYP2A6, CDKN2C,
SSR3, IL4R, PYGB, ADRA2C, ILF3, FTCD, SLC16A7, CCR6, KCND2, RASL11B, TSLP, NAV2, EXOSC2, SLC7A8, ACTR3, WWTR1, TYRP1, P4HA2, SUMO1, FAM107B, TNFRSF11A, FOSL1, SLC5A5, BRCA2, SOCS7,
NR6A1, MRPS18C, H2AC11, EPHA8, PAMR1, ATP9B, LRRN4, GALC, KNDC1, KDM3A, NFYB, ZCCHC14, TMEM139, BSCL2, LSR, CLCA1, ZC3HAV1L, GGH, POFUT1, C1R, SPRY4, RIDA, CELF4, CDH3, RASL10A,
NTRK3, L1CAM, PPM1B, GPR87, PPP2R2A, EEF1A2, PLAA, NOP56, PFKFB4, CDK5R1, RRAS, CLIP1, SMARCA2, MSX2, TSPAN8, ELOVL3, SPRR2C, CCR3, TPI1, PRKD3, IL10RB, ADRA1B, TNFAIP6, PNPLA3, ADCY5,
MAP4, P2RX4, DDX5, APRT, TRIB2, SLC22A9, ATP2A1, DPYSL3, RPS6KA2, PSIP1, CACNA1A, CGREF1, BLNK, PELI1, CST6, NOG, PLCE1, TJP2, GAB1, GLRA1, ALDH9A1, EVI2A, XRCC6, HNRNPA3, TNFRSF10A,
FRZB, FBXO30, RORC, PPP3R1, NFE2L1, TSPO, GBP1, AFF4, UBE2L6, RECK, PLPP1, LAMC3, IL17RB, VAT1, RPN2, KRT6B, DNAJC8, SEMA5B, FREM2, ZNF503, DESI1, DENND1A, KCNK6, GRIP1, UROS,
BMERB1, ZC3H7A, GNG10, RELL2, CPNE4, RNF181, GSDMD, DRC8, DCAF13, GIMAP5, CCDC126, BOC, TBKBP1, HIRA, CD248, CAMTA2, HOXD9, FNIP2, FUT9, STN1, HOXB7, UGT1A3, GSTA4, PRF1, NDUFV2,
CDC34, FBP2, CLIC1, CTTN, FBLN2, FNBP1, ARF1, DLC1, CACYBP, PLK2, TNS3, SLC16A10, STK17B, ABCC9, RBBP8, UGT2B15, IL16, LEP, MSX1, UNC5B, ASL, PSMC6, TGFBR3, FCGR2A, GLI1,
RPS2, SDS, RASGRP1, HNRNPU, BIN1, RHOU, LGALS8, EIF4G2, NF1, DTL, UQCRC2, RUNX3, HIVEP1, DDX17, FGB, HDAC1, MT1A, PDE4B, CLCN6, RNF5, AGGF1, XAB2, DNAJC11, ENDOU, LIF,
ZNRD2, KCNN1, RABGGTA, DLG3, ADAM23, STAP2, B3GALT1, ALYREF, EBAG9, ATG2B, GSN, CYP4X1, RNF126, SMAGP, ANGPTL7, WASF1, DDO, UPK3A, SH3D19, TBC1D24, FZD10, GALNT12, LSM2, ORC5, ZEB2,
LRAT, PPIB, TGFB1I1, TNFRSF25, CAMK2N1, LRG1, ST3GAL1, TNNC1, PTH1R, H6PD, GPRC5A, DDIT4L, ITPR3, ERCC1, HBB, PLIN2, TNFRSF1B, COMT, MTOR, POLG, PDHB, FSHR, CH25H, MAP4K4, ERBB4,
CDK7, RIPK1, NOTCH2, GCHFR, YWHAH, HSD17B12, CMBL, CLDN5, TBL1XR1, ATP2B4, STK39, BIRC5, HLA-F, TMEM62, NOX4, SLIT1, IL6R, CALM2, HLA-B, CUZD1, PRAME, FOXB1, OLAH, PABPC1, NKAIN1,
COL9A1, ANK3, SBF1, SLC37A2, ETFB, MGARP, ELAVL1, MT-CO2, TPPP3, CMTM3, TAF6, CDC50B, SLC7A4, ZNF641, SLC16A14, FGD5, ARPC3, AMOT, ARMC9, DPH2, EXOSC7, PLA2G10, DKC1, GABRG2, ATF1,
COL4A2, BCL10, GINS1, STOM, PDHA1, RFC5, SERINC3, DMBT1, ETV5, BCAR3, DAP, GSTT1, AURKA, DIO2, LAMB1, YWHAQ, CACNA1C, A2M, NOTCH1, CHI3L1, FZD2, PSMB10, ARL6IP5, ZFP36, MAP1LC3B,
SMARCA4, PEPD, LSP1, TAGLN2, BMPR2, AMN1, CBLN1, ART5, BTG4, ACSBG1, EPN3, KATNB1, DOCK1, CRP, LMTK1, CHST6, DOCK5, EXT2, ZNF148, PHF21A, TTYH2, LYSMD3, IRX2, KAT5, ECEL1,
PDE6D, MAZ, ZBTB22, TYR, NUDT21, CENPV, SLC44A3, PTGR3, FGD6, PPP2R5B, MRC2, ACYP2, SKIDA1, KCNN2, KYAT1, PSMA5, AMACR, RAMP2, H2AC6, RAD51C, HNRNPH1, PDLIM1, RBM15, SLC25A10, TNFRSF12A,
GPRIN2, ITGB2, GCH1, HMGB1, NRG1, BGLAP, CDKN2A, CEL, COX5A, ENTPD5, H3-4, CNN1, PPP1R10, SIRPA, H2AZ1, RHOC, TRAF6, TP53INP1, CEP55, GBE1, SORL1, PTN, BLM, PPP1R7, EFNA2,
EIF2AK1, RGS7, LYL1, CD8B, AQR, ACVR1B, CD6, DPP6, FKBPL, RASA4, GPRASP1, PPP1R16B, COMMD1, SAMSN1, KRT34, KLK3, PTGR2, ALMS1, MAB21L2, LOXL4, DHX30, RASSF6, GNAS, PACS1, UCK1,
RAB39B, UBAP2L, ETNK2, PTGER1, FBXO8, LYVE1, RAB1B, SEMA3F, ESRP2, TAF13, THEM4, MYOZ2, SURF6, SYNGR3, PARP16, CCT2, OSBPL5, TMEM119, CCDC88C, ZIC2, NPC2, PCSK5, FLNA, HDAC2, PRKACA,
MED1, SLC39A4, TPT1, NOCT, SPRY2, ABCB4, ANXA6, FGFR2, CYP2S1, MB, USP18, IHH, SMC4, SLC27A1, PNRC1, SSTR2, SELENOW, GABBR2, IVNS1ABP, CSRP3, RAB31, NAT2, KRCC1, TUT4, PROM2,
RPP25, RBM34, CFI, LHPP, COL9A2, HNRNPL, RPP40, CNKSR2, VAPA, AK1, ADM2, GRM1, RYR2, RBPMS2, TRIM33, DYNLL1, DHH, PTRH2, RESP18, RNF115, PAFAH1B1, CALD1, EMC9, MYO9A, SENP7,
AVP, PHEX, AFMID, TNFAIP8, PSMC2, PKP1, PRMT1, IFITM1, CSRP2, PEX7, IFIT2, FAU, TMEM40, SNRNP200, KCNJ10, PAIP2, TET1, CYSTM1, NOL6, DEGS2, SRSF4, PPM1J, TMEM106A, WNT6, CASQ2,
GTF2H3, NEGR1, XPO5, XPOT, ARSJ, SS18, KCNG1, IRF1, KIFC1, PTGIS, PLSCR1, EFEMP1, MELK, PDE4DIP, CCN5, H1-0, P2RY2, RPS19, POLD1, NPPA, MIF, RSPO3, ITGA4, COL17A1, ACKR3,
TST, NTRK1, LRRN1, HOXA4, CRHBP, FIBIN, TCF19, GRPR, PLK4, CA3, CXCL11, KLK10, NDUFA12, FER, NLRP12, CILP, P3H3, TXNRD3, SEMA4G, KLHL2, MAN1A1, FNDC1, ACTR1A, UBIAD1, GNL2,
SVEP1, NPNT, SART3, PPM1M, TSPAN6, MTCH1, RILPL2, CTSF, RRP9, ERCC8, HKDC1, S100A16, MATN3, RASGEF1B, CSPG5, PACSIN3, PCDH19, RFLNB, SYMPK, RAC3, RRP15, BCL7A, GSE1, PPM1E, IL13RA1,
ASF1B, GRB2, SFRP1, NPR3, AKR1D1, LGALS3, PNPLA6, GABBR1, PROCR, GUCY1B1, SPAG5, PRKAA2, LUM, NINJ1, IER2, CLDN3, PRRX2, NOLC1, CPS1, TWF2, TCEAL1, DACH1, EIF2B1, FANCB, ENTPD4,
EPDR1, LCP2, PLEKHG3, SNRPE, TCF25, SLC18A3, SEC14L4, ADAM22, GTF2A2, ACAD8, MYL3, YME1L1, USF1, EID3, NOP16, CLDN15, PI4KB, TFAP4, ATP10A, LAPTM4B, LRATD1, KLHL29, CREB3, MAP4K3, BRI3BP,
SEC61B, PNPT1, IGSF11, CHRDL1, CRYBG1, MCUB, CLK1, ALDH7A1, SLC25A18, IGF2R, ROCK1, CSRP1, PLA2G4D, PSAPL1, ADORA2B, ADIPOQ, GRM5, NRAS, ERCC2, MCAM, GABRB1, PSMA2, PSRC1, CYP27B1, CSK,
PAM, OGG1, RLF, CSN2, ADH1C, GLYAT, GFRA3, HOXA11, SPTLC3, HOXB9, CAB39L, HOMER3, U2AF1, RABGEF1, UPF1, RPS25, COMMD10, PREX1, PLSCR2, MYF5, LLGL2, PDCD6, SLC49A4, MS4A6A, FMN2,
TMEM63A, ELF5, SEC61G, RBBP9, DNMBP, BDKRB1, OGFR, UNC5C, POU4F2, CBX2, RARS1, LPAR6, CARD6, DBNDD2, ANKRD44, PTGER2, CLPTM1, CLSTN2, SYBU, TRIM36, FAM168A, AFDN, HCN3, SEMA3E, RBM47,
OPN3, ASB9, BCAN, PTCH1, LDLRAD4, NCAPG, REEP1, ABCD3, UBE2T, MTTP, NXPH3, SOX7, DOK2, ACADL, CSNK2A1, TALDO1, INSIG2, ADAM17, BACE1, ADD3, POLE4, LIN7C, TEK, DENND2D, GAMT,
COX7A2L, TP53I11, CDH16, MRM3, SLC39A14, FGFR4, CFL2, NDUFS7, NARF, CLDN6, CDC37L1, TMEM38A, YARS2, STYX, ATG3, CFH, SPAST, NRARP, BMAL1, KANK4, ERP27, MFNG, OSBPL10, LILRB3, VEZF1,
NRAP, CETN2, PRR16, OPCML, IL7R, RBMS3, NFIA, ST7, SYT5, MOK, PRUNE2, DYNLT3, CLIC6, RBKS, DKK2, EXOC3, MPP1, FAM110C, GOLIM4, NDUFA9, MFAP5, ARHGEF1, MYL11, OAS3, S1PR5,
ECI2, MSRB2, MOB3B, MNAT1, STK24, MFSD1, PNLIPRP1, ADM, AXL, VIP, CD47, PAH, NAP1L1, TPX2, ID4, TRIP13, ANXA5, CHUK, UGT1A5, DLGAP5, MARK1, GTF2H4, MGST2, NEDD4L, NDUFB5,
API5, TNNI3, AGTR1, RUNX1, SOCS6, EPB41L3, BCL3, HBP1, EPHB4, BMP6, MMP23B, CELA1, SERPINE2, SEPTIN8, PTPRM, MIP, SLC12A8, SYT11, BEX4, HLA-G, CDH23, MTPN, PDHX, WBP4, HCFC1R1,
VARS2, CLASP2, PNRC2, SENP6, AFM, ENPP5, TLE2, CGNL1, CDC50A, ST6GALNAC4, ASTN2, CDC42EP1, SSR4, PNMT, MMP17, RPL39, CLNS1A, LORICRIN, PIK3AP1, ATP5PB, GAS2L1, RIN1, LSM6, RICTOR, HSPG2,
SEH1L, IMPDH1, SEC11C, GREM2, PRCP, MDN1, CEP68, FIGN, PPM1K, TRIP10, SHROOM3, TECRL, GADD45B, FTH1, TGM2, TLR2, HSPA1L, AMPD3, SMAD4, IL24, ALDH3A2, ECE1, MAFG, OSGIN1, APOD,
ALDH1A3, TPM4, TNFRSF9, BIRC2, WFDC12, ATG2A, TSSK2, PSMB5, ATP7A, XRCC5, HK1, RPL6, CLCA4, GPD2, SREBF2, NEU4, ASB12, ACOT2, LRFN2, HPRT1, CDCA8, FGF9, RBL1, NTNG1, HOXA9,
LRATD2, SAR1B, MYL4, RPL36, MED10, MAPRE3, RYR3, DNM1, RPL26, CRTAP, RIN3, SIPA1L1, KRIT1, TMEM33, ARHGEF26, CAP1, REG3G, WDR36, NIN, MOBP, CHRNA6, ZNRF1, NFS1, SPATS2L, HIP1,
DDX10, CD84, MAP4K1, MLF1, SART1, PRMT7, SPOCK1, FAM43A, CALCR, HLA-DRA, C2CD2, CSN3, PPA1, ZFP91, RASGRP2, MYL12A, STEAP2, YKT6, EBNA1BP2, SPINK5, CABYR, YPEL3, KCNMA1, PTGER3, TUBB6,
POLE2, NFIB, TXNIP, FABP7, AGTR2, CENPA, YWHAE, PPIA, DAB2, TRIB1, SSTR1, OTX2, NODAL, PIK3C2G, PHKG2, GNG5, NEB, EIF5B, CCDC88A, PRPF38B, PAFAH2, VPS13B, KCNA2, PLCL1, IRAG2,
FNDC5, POPDC3, PARM1, PLEK, ABTB3, C1QTNF5, HSBP1, COBLL1, CKMT2, RBCK1, RORB, HSPB2, MGST1, SLC43A3, VARS1, TRIM14, PLIN5, GINS3, PES1, STX1B, EHMT1, LYPD1, SDCCAG8, DMRT1, TEAD1,
TMEM50B, CNKSR3, HSF2, ZKSCAN1, BAG5, CD22, SCIN, DGKZ, ARHGEF28, SPN, RRP1B, AGFG1, VRK1, UBE2V2, ORAI1, ATE1, TRH, SH3PXD2A, ABCB10, TSPAN2, SP110, ITGB4, REL, TTK, CDCA3,
PPP1R3C, ALDH1A2, ETS2, EZH2, SMPD2, PCBD1, NETO2, LURAP1L, HAPLN1, PANK3, PTGES3, CXCR2, SLC25A22, ALPK2, UNC13B, RAB12, SOX5, SLC25A11, PHF14, BCL11B, ITGAE, CLMP, TSPAN12, H1-3, WDR6,
TRIM54, OAZ1, SCX, AQP4, S100A14, PURB, AMPD2, MASTL, C1QB, UBE2A, PRICKLE2, BABAM2, AKAP10, RPS18, DDX3Y, WNT4, NTN4, P2RY14, OAZ2, OTUD7B, HNRNPH3, B3GNT5, BRCA1, EIF6, YWHAZ,
ASB13, TMEM100, TTC39C, RNF213, TOX, BZW2, CYP2D6, CANX, TBX3, CD55, RGS16, CYP2B7P, FAM234B, GNB5, ADH1B, ALPL, FANCL, POU3F1, GIT2, RALGAPA1, EFNA5, ZSWIM6, RPL19, ABCC13, FKBP14,
CCNA1, XIST, WWC1, COXFA4, RPE65, ART4, LY6G6E, PLA2G7, SKI, TMED3, ETS1, CELSR1, UBR4, SLC25A23, ECHDC1, RAB10, RACGAP1, BICD1, FYB1, MTMR4, ADI1, SLC66A3, MXRA8, FCHO1, DCAF8,
SLC27A4, SPINT1, RASSF5, CDK14, SMARCD2, DEPDC1, NAA38, ST3GAL2, PLEK2, UBE2QL1, DSTN, SELE, LRRC31, RGL3, TIPE3, STAT5A, AREG, NCF1, GATA6, NRIP1, ALOX5AP, WT1, ASPM, NRF1, RBL2,
PSMD13, SARAF, KLF2, STT3A, RYBP, RAB11B, ITGA6, CLINT1, SNN, KIF23, AOX1, PLIN4, IKBKB, LAT, SULT1D1P, WNT10B, FOXM1, BCO1, SCAF11, KCNJ16, GSTO2, HIPK1, SLC35B1, TOR1B, QPRT,
SLC25A19, MAF, STXBP6, TIMM13, FKBP10, H1-5, MRPL49, TRIM25, DCAF11, RDH10, NDUFB6, PJA2, TINAGL1, GCA, GLIPR2, ZHX2, MPZL2, TAF9, RUFY3, AGPAT4, SP4, LPGAT1, ERC2, WLS, SLC16A4,
SEPTIN9, TLE3, PLCB3, CREB3L3, RNF103, JADE1, CFD, GNMT, RETN, SNAI1, ADA, TFF1, PEX19, TP63, ABL2, PBK, PTPN1, KIF11, DNAJC5, CFP, SMYD3, BAG4, SNX16, H2BC12, EPC1,
HPCAL4, NDUFS2, AMPH, MYH14, SIVA1, BST1, RPL28, ANO1, GAS2L3, FLRT3, SMARCC1, NECTIN1, MAP6, GNG7, RNF145, SGCB, CEP57, HIPK3, LARP6, CAMK1D, CACNB3, ZCCHC7, MBNL3, MAX, ALG2,
ARL3, THYN1, CLIC5, PPFIBP2, PFKFB2, KCNE3, PNKD, METRNL, RPS13, RRAGC, SLC45A3, APOBEC1, SAMD9L, OTUD1, RAD17, NEFM, CHAC1, NCOR1, SOX4, PROC, AQP9, CBR3, LEPR, ATP8B4, EIF2A,
CXCL3, EFNA3, TNNT2, CCR5
